# spondyloepiphyseal dysplasia tarda

Organism: Rattus norvegicus
Source: Rat Genome Database disease ontology annotations
Evidence codes: ISO sequence orthology

A spondyloepiphyseal dysplasia characterized by impaired growth of the bones of the spine and the ends of the long bones that becomes apparent in after birth.

Genes annotated directly (1):
- Trappc2 (trafficking protein particle complex subunit 2): ISO from ClinVar PMID:25741868

Identifier: DOID:0112284
Synonyms: SEDT; SED tarda
Parent terms: is a spondyloepiphyseal dysplasia
Child terms with annotated genes: X-linked spondyloepiphyseal dysplasia tarda (1)
